hereditary spastic paraplegia 92
Xenopus laevis, Alliance of Genome Resources disease annotations

A hereditary spastic paraplegia that has material basis in homozygous or compound heterozygous mutation in the FICD gene on chromosome 12q23.

Identifier: DOID:0070644
Synonyms: autosomal recessive spastic paraplegia 92; SPG92
Parent terms: is a autosomal recessive disease; is a hereditary spastic paraplegia
Evidence codes: IEA electronic annotation

Associated genes (2):
- ficd.L (FIC domain containing L homeolog): implicated via orthology, IEA based on FICD (Hsa)
- ficd.S (FIC domain containing S homeolog): implicated via orthology, IEA based on FICD (Hsa)
